# ganglionic eminence ventricular zone

Organism: Mus musculus
Source: Alliance of Genome Resources curated wild-type expression
Aspect: anatomical structure

Genes expressed here (38):
- Ptprz1 (protein tyrosine phosphatase receptor type Z, polypeptide 1): (TS26, RNA in situ) PMID:30635555
- Notch3 (notch 3): (TS23, RNA in situ) PMID:7918097
- Cdh8 (cadherin 8): (TS20, RNA in situ) PMID:9022055
- Nes (nestin): (TS20, RNA in situ) PMID:38411929; (TS22, RNA in situ) PMID:38411929
- Dlx2 (distal-less homeobox 2): (TS26, RNA in situ) PMID:30635555; (TS25, RNA in situ) PMID:1678612; 1 more
- Pcna (proliferating cell nuclear antigen): (TS20, immunohistochemistry) PMID:22101279
- Piezo1 (piezo-type mechanosensitive ion channel component 1): (TS22, RNA in situ) PMID:38411929; (TS20, RNA in situ) PMID:38411929
- Naa25 (N(alpha)-acetyltransferase 25, NatB auxiliary subunit): (TS20, immunohistochemistry) PMID:22101279
- Sox8 (SRY (sex determining region Y)-box 8): (TS22, knock-in reporter) PMID:11564878
- Naa20 (N(alpha)-acetyltransferase 20, NatB catalytic subunit): (TS20, immunohistochemistry) PMID:22101279
- Cdon (cell adhesion associated, oncogene regulated): (TS23, RNA in situ) PMID:25191221
- Fgf7 (fibroblast growth factor 7): (TS22, RNA in situ) PMID:8186145
- Metrn (meteorin, glial cell differentiation regulator): (TS22, RNA in situ) PMID:15085178
- Olig2 (oligodendrocyte transcription factor 2): (TS22, RNA in situ) PMID:15085178
- Celsr1 (cadherin, EGF LAG seven-pass G-type receptor 1): (TS23, RNA in situ) PMID:25191221
- Sparc (secreted acidic cysteine rich glycoprotein): (TS20, RNA in situ) PMID:35175194; (TS22, RNA in situ) PMID:35175194
- Sox1 (SRY (sex determining region Y)-box 1): (TS20, immunohistochemistry) PMID:22101279
- Sfrp1 (secreted frizzled-related protein 1): (TS20, RNA in situ) PMID:35175194; (TS22, RNA in situ) PMID:35175194
- Slc1a3 (solute carrier family 1 (glial high affinity glutamate transporter), member 3): (TS22, RNA in situ) PMID:15085178
- Phf21b (PHD finger protein 21B): (TS22, RNA in situ) PMID:42000103
- Ntn4 (netrin 4): (TS23, RNA in situ) PMID:21673655
- Ntn1 (netrin 1): (TS23, RNA in situ) PMID:21673655; (TS22, RNA in situ) PMID:8978605
- Msi2 (musashi RNA-binding protein 2): (TS22, immunohistochemistry) PMID:11588182
- Notch2 (notch 2): (TS23, RNA in situ) PMID:7918097
- Epha4 (Eph receptor A4): (TS21, RNA in situ) PMID:18662335; (TS23, RNA in situ) PMID:18662335
- Lgr4 (leucine-rich repeat-containing G protein-coupled receptor 4): (TS22, RNA in situ) PMID:37651925; (TS20, RNA in situ) PMID:37651925
- Ccnd2 (cyclin D2): (TS22, immunohistochemistry) PMID:16627858
- Gad2 (glutamic acid decarboxylase 2): (TS26, RNA in situ) PMID:30635555
- Dlx1 (distal-less homeobox 1): (TS26, RNA in situ) PMID:30635555; (TS20, immunohistochemistry) PMID:10516593
- Zfp7 (zinc finger protein 7): (TS22, RNA in situ) PMID:42000103
- Msi1 (musashi RNA-binding protein 1): (TS22, immunohistochemistry) PMID:11588182
- Sox3 (SRY (sex determining region Y)-box 3): (TS20, immunohistochemistry) PMID:22101279
- Zfp57 (zinc finger protein 57): (TS22, RNA in situ) PMID:42000103
- Ccnd1 (cyclin D1): (TS21, immunohistochemistry) PMID:16627858; (TS22, immunohistochemistry) PMID:16627858
- Tox3 (TOX high mobility group box family member 3): (TS20, RNA in situ) PMID:24642863
- Sema5b (sema domain, seven thrombospondin repeats (type 1 and type 1-like), transmembrane domain (TM) and short cytoplasmic domain, (semaphorin) 5B): (TS23, RNA in situ) PMID:8812066
- Hs2st1 (heparan sulfate 2-O-sulfotransferase 1): (TS22, knock-in reporter) PMID:14654220
- Notch1 (notch 1): (TS23, RNA in situ) PMID:7918097

Further genes annotated to more specific terms (64):
- Asb4 (ankyrin repeat and SOCS box-containing 4)
- Nr2e1 (nuclear receptor subfamily 2, group E, member 1)
- Nr2f2 (nuclear receptor subfamily 2, group F, member 2)
- Pou3f2 (POU domain, class 3, transcription factor 2)
- Hes1 (hes family bHLH transcription factor 1)
- Mt3 (metallothionein 3)
- Epop (elongin BC and polycomb repressive complex 2 associated protein)
- Dact1 (dishevelled-binding antagonist of beta-catenin 1)
- Calb1 (calbindin 1)
- Otx2 (orthodenticle homeobox 2)
- Nrarp (Notch-regulated ankyrin repeat protein)
- Sst (somatostatin)
- Cdkn1b (cyclin dependent kinase inhibitor 1B)
- Ube2c (ubiquitin-conjugating enzyme E2C)
- Dlx5 (distal-less homeobox 5)
- Fgfr3 (fibroblast growth factor receptor 3)
- Mest (mesoderm specific transcript)
- Cntnap2 (contactin associated protein-like 2)
- Lhx8 (LIM homeobox protein 8)
- Pax6 (paired box 6)
- Etv1 (ets variant 1)
- Pkdcc (protein kinase domain containing, cytoplasmic)
- Hes5 (hes family bHLH transcription factor 5)
- Lmo1 (LIM domain only 1)
- Id3 (inhibitor of DNA binding 3)
- Cenpf (centromere protein F)
- Ttyh1 (tweety family member 1)
- Pitrm1 (pitrilysin metallepetidase 1)
- Rbp1 (retinol binding protein 1, cellular)
- Fabp7 (fatty acid binding protein 7, brain)
- Bcan (brevican)
- Arx (aristaless related homeobox)
- Lhx2 (LIM homeobox protein 2)
- Nr2f1 (nuclear receptor subfamily 2, group F, member 1)
- Srcin1 (SRC kinase signaling inhibitor 1)
- Sox6 (SRY (sex determining region Y)-box 6)
- Ednrb (endothelin receptor type B)
- Gsx2 (GS homeobox 2)
- Ascl1 (achaete-scute family bHLH transcription factor 1)
- Shisa2 (shisa family member 2)
- Glcci1 (glucocorticoid induced transcript 1)
- Wnt7b (WNT family member 7B)
- Ptx3 (pentraxin related gene)
- Sowaha (sosondowah ankyrin repeat domain family member A)
- Etv5 (ets variant 5)
- Npy (neuropeptide Y)
- Rest (RE1-silencing transcription factor)
- Nkx6-2 (NK6 homeobox 2)
- Rnf20 (ring finger protein 20)
- Hmga2 (high mobility group AT-hook 2)
- Pou3f3 (POU domain, class 3, transcription factor 3)
- Efna5 (ephrin A5)
- Tle1 (transducin-like enhancer of split 1)
- Id4 (inhibitor of DNA binding 4)
- Dlx6os1 (distal-less homeobox 6, opposite strand 1)
- Mbip (MAP3K12 binding inhibitory protein 1)
- Prc1 (protein regulator of cytokinesis 1)
- Hey1 (hairy/enhancer-of-split related with YRPW motif 1)
- Mki67 (antigen identified by monoclonal antibody Ki 67)
- Mir124a-1hg (Mir124-1 host gene (non-protein coding))
- Lhx6 (LIM homeobox protein 6)
- Igfbp5 (insulin-like growth factor binding protein 5)
- Nkx2-1 (NK2 homeobox 1)
- Aif1 (allograft inflammatory factor 1)

Identifier: EMAPA:38298
Parent terms: part of ganglionic eminence
Child terms with annotated genes: caudal ganglionic eminence ventricular zone (24); lateral ganglionic eminence ventricular zone (51); medial ganglionic eminence ventricular zone (50)
